3'-5' exonuclease activity
Candida tropicalis MYA-3404, Gene Ontology annotations

Catalysis of the hydrolysis of ester linkages within nucleic acids by removing nucleotide residues from the 3' end.

Identifier: GO:0008408
Synonyms: 3'-5'-exonuclease activity
Parent terms: is a exonuclease activity
Aspect: molecular function
Evidence codes: IEA electronic annotation

Genes annotated directly (2):
- PIF1 (DNA helicase): enables, IEA
- RRP6 (exosome nuclease subunit): enables, IEA
